ZNF605 (zinc finger protein 605)
Homo sapiens, ChEA3 tissue library, pancreas

Content: genes co-expressed with the factor in samples of this tissue

Co-expressed genes (300):
ZNF383 ZNF713 ZNF891 ZNF814 GABPB2 ODF2L MIPOL1 ZNF665 ZNF37BP ZNF793 ZNF70 SCAND2P FAM227A CATSPER2 TBC1D8B ZNF506 C2orf92 RPAP2 ZNF621 HERC2P9 FCAR ZBTB8A ZNF347 LRIG2 USP8
USHBP1 LRRC57 TMEM266 BLOC1S6 NOPCHAP1 KIAA1328 TMEM45A RILPL1 ZSCAN30 SPN AC073065.3 CTC-281F24.3 ZNF101 MPV17L ATP9B POU5F2 TAF8 ADAMTSL3 ZNF587 PCDHGA8 ZNF556 ZC3H8 SLC26A8 CROCCP3 GK5
INPP5B VPS13B AL354822.1 AGO3 AC156455.2 NANOG ZNF8 ZNF829 IGHVII-30-43 IL12RB1 ZNF224 ZNF37A ZNF674 ZNF26 EFHC1 NRDE2 BAZ2B XPNPEP3 CCDC30 CFAP97D1 ZNF234 ZNF154 ZNF382 BMS1P1 KCTD19
TSPAN10 HERC2P5 KPNA5 CNKSR3 GPR155 C3orf62 RP11-229P13.2 FAM228B HINFP C5AR2 ZC3H12D TCEANC2 SLC2A11 ADGRD2 PDE6A SLFN12L MRPS17P1 ZNF611 HERC2P8 ZNF527 ORC4 OPHN1 ZNF169 TMEM212 ZNF789
ASTN2 INTU EP400P1 BCLAF3 ZBTB8B SFT2D2 MORN3 TRIM52 GSG1 SULT1B1 MORC4 SFXN2 ZNF785 OR7D2 CFLAR RNF115 LRCH3 GPR82 CFAP74 SZT2 ZNF233 FRK PEAK1 N4BP2L2 ZNF283
ZBTB37 XKR9 ZNF280D RP11-111M22.2 ASPA DFFB S100PBP RAD51D ZFP14 CCDC122 NAIP CFAP54 TCF23 DNAAF1 CHFR FAM241A SCAPER MAPKAPK5 ADAM32 AF111168.1 NIBAN3 ZNF765 PCDHGA6 ZNF440 MYLK3
FBXL20 NMNAT1 RP3-449O17.1 TMEM116 CYSLTR1 YWHAQP5 C4orf36 RHBG CCL16 AP4S1 FCRL5 USP33 CCDC180 FBXO15 TRIM73 DRAXIN SCAI VPS53 LCLAT1 ZNF529 BPTF TMEM106A ZNF766 UBE2Q2P1 DNASE1
EFCAB6 ZNF490 NEK5 GOLGA2P5 ELMOD3 TRMT9B SIGLEC10 NBPF9 P2RX7 SEPTIN7P2 ZNF791 GYG2P1 ZNF716 RP11-749H20.3 CA5A ZNF431 CRX POLR2J3 IL40 ASB3 MROH7 AKAP9 MDM4 RP11-1023L17.1 MYCBPAP
SLC52A1 IFT81 HTN1 RPS6KA5 COLEC12 HYKK RP4-701O16.5 LRRC36 LINC02210 CTB-134H23.3 CEACAM22P CCDC90B KCNC4 SLC60A2 BTBD19 AC073333.1 IZUMO2 CLK3 GTF2IRD2 ZNF7 LRRC74B IDO2 KIF6 CCDC144A ESYT3
SLC9A4 CHST12 ZNF471 RP1-76C18.1 SAG DRC8 FAM221A MAB21L3 ZNF225 CCDC169 HTN3 ABHD1 EPB41L4A TBC1D32 RP11-454F8.2 LASP1NB HEMK1 ANKDD1A PCBD2 NEMF ZNF850 SYT15 CAPN3 CENATAC MRNIP
INSL6 NCBP3 STARD9 TMEM182 TMEM52B CATSPERG BTNL9 ASB18 HLA-DQA1 TSEN2 RFTN2 FBXW12 SCIMP SHPRH PPP5D1P RP11-583F2.1 IGSF6 RP11-570L14.1 BDP1 SPDYE16 METTL2B CRYBB2P1 CYP4F8 NPFFR1 CTD-2521M24.4
KCNG4 LDHAL6CP CCDC200 ACACB PAAF1 SLC35E3 TSLIG3C FSIP2 OPA3 AMD1P4 TNFRSF9 CA5B MSH5 ATXN2 RBM22P2 SLC25A45 TPRXL ATP1A4 BCO2 ZNF445 BORCS8 ZNF480 SLC1A6 RP11-252A24.2 CDKL5
